methylglyoxal metabolic process
Gallus gallus, Gene Ontology annotations

The chemical reactions and pathways involving methylglyoxal, CH3-CO-CHO, the aldehyde of pyruvic acid.

Identifier: GO:0009438
Synonyms: methylglyoxal metabolism
Parent terms: is a aldehyde metabolic process; is a ketone metabolic process
Child terms with annotated genes: methylglyoxal biosynthetic process (1); methylglyoxal catabolic process (5)
Aspect: biological process
Evidence codes: IEA electronic annotation; ISS sequence or structural similarity

Genes annotated directly (1):
- PARK7 (Parkinsonism associated deglycase): involved in, IEA

Shown not to apply (1):
- PARK7 : involved in, ISS

Further genes annotated to more specific terms (5):
HAGH, TPI1, HAGHL, PNKD, PDDC1
